end stage renal failure
Homo sapiens, Harmonizome dataset DISEASES Text-mining Gene-Disease Association Evidence Scores

Set type: disease
Association: gene-disease associations from automated text-mining of biomedical literature
Measurement: association by text-mining

Genes (401):
ALB, ACE, PTH, LRSAM1, CRP, AGXT, EPO, FBXL20, PKD1, CABIN1, TF, PKD1P6, NPHP1, NPHS2, FGF23, INS, B2M, MYH9, COL4A5, ALPL, TNNT2, ALPG, ALPP, FTH1, CD79A,
FTL, COL4A3, REN, NPHP4, NPHS1, IL6, AHSG, TGFB1, APOL1, CST3, COL4A4, UMOD, GLA, AGT, LEP, CFH, KL, NPHP3, CYCS, KNTC1, TTR, APOB, WT1, LPA, ACTN4,
FN1, CNDP1, ATP2C1, HLA-C, CTNS, LCN2, NOS3, TNF, IGF1, CD46, ELMO1, AGTR1, NPPA, MPO, SHD, CLDN16, MTHFR, CD4, TNNI3, CCN2, CASR, MCTP2, INVS, LYZ, MPV17,
ESPN, PKHD1, SPP1, PRTN3, PKD2, MGP, GHRL, SERPINE1, VDR, MGAM, ADIPOQ, MTOR, IL1B, CYGB, APOA1, FGD1, BGLAP, BMP7, VWF, ICAM1, SOD2, TNFRSF11B, ABO, TRPC6, EDN1,
CFHR1, FRMD3, APPL1, GRHPR, F3, CAT, IGFBP3, IGFBP1, CCL2, PAX2, GPX1, BDKRB2, INF2, HAMP, F2, IL1RN, GPX5, GPX4, LCAT, OPTN, HLA-A, SDHD, CUBN, CNDP2, SLC6A16,
SLC6A17, UTS2, UPK3A, SKOR1, MMD, SERPINC1, KNG1, PON1, ERAS, NR3C2, COL4A6, PER1, IL10, BDKRB1, AKR1B1, PLG, VCAM1, C5AR1, HPR, ADAMTS13, PLA2R1, ENPP1, ANKS3, LRP2, SCAP,
IFT88, HP, SHROOM3, THBD, GNB3, BTBD9, COG2, CD2AP, FCF1, IDH2, APCS, DECR1, SMAD2, CR1, PLAT, HMGCR, DHX35, LIG3, IDH1, DCTN5, STOM, GOT2, HBA2, PPIG, AVPR2,
IL2RA, VEGFA, RETN, TINAG, SERPINF2, ACTL7B, PRKD3, HNF1B, PER2, NPPB, DCLK3, AQP1, TPD52L1, APOE, RBMS2, MEFV, PLA2G1B, CFHR5, ANXA9, ACP3, UPK1A, RBM43, OFD1, ATP5PF, SYNPO,
CASKIN1, RBP4, ELMO2, CFD, DPP4, ALAD, MAP2K5, SELP, ORC3, MYO7B, AMACR, HBA1, UNC13B, TNS2, GON4L, IL2, CYP3A4, AGTR2, C5, SELE, IGSF5, ITGA2B, IBSP, DNAH8, GOT1,
PROS1, FGF1, HSFX1, HSFX2, CD68, MME, SDCCAG8, EPOR, SFI1, CFI, TFRC, SOX12, ANXA5, AFF3, SCAMP3, CFB, UCP2, MMAA, PITRM1, ACTL7A, XPO4, LRIG2, COX5A, SLC7A7, SP6,
SLCO1B1, ZBTB40, COQ8B, ACE2, PRODH, DEGS2, IGFBP2, PLCE1, IQCB1, SLC6A18, CRPPA, SLC9A8, EDN2, RAB26, IL18, ATP6AP2, CCN3, SAA1, HGS, NCR3, APOL3, CCR5, HAVCR1, SF3B3, THTPA,
SERPINB7, GCG, CEP135, CLCN5, SMAD3, NEK8, APOC3, PPARG, ADD1, ROBO2, AVP, CASP3, RAB34, PDZRN3, TFE3, PPP1R1C, FJX1, HMOX1, TIMP1, SLC6A9, GNAT3, CDH16, AGER, SLC6A5, KRT7,
SLC6A12, PAQR7, SMPDL3B, GHR, STK10, TRAF7, ANKS6, IFT140, PTH2, EGF, CDH22, SLC7A2, FMN1, CMA1, EDA, RUNX2, SEMA6D, FGF2, IGFBP5, GAST, SREBF2, TGM4, RGMA, GSTT4, F2RL3,
GSTT1, LEPR, MLX, SLC12A5, ST3GAL2, RAPGEF1, RAP1B, APOC1, SCGB1A1, CD34, MIB2, IL1A, THY1, PTH2R, SGK1, PCNA, GFER, HSD11B2, SLC13A3, ANG, COQ6, HSP90AA1, UBE2Q2, ERI1, GET4,
C4A, PACS1, USF2, SLC6A13, PDSS1, HTN3, SLC8A1, GPI, SLC22A2, SDK1, GC, CDH1, SORBS2, KIF3A, ARL6IP5, PF4, APOH, RAB28, CD40LG, F5, ILK, COG4, IGLV1-36, DAND5, PCSK2,
GLP1R, NOVA2, GREM2, MMP9, DDAH2, HIF3A, THBS1, NPY2R, CD14, SST, COX6C, RAI14, PARVA, GSTM1, CYP11B2, CFHR2, NPY, HBE1, PTH1R, ST8SIA2, NR3C1, TAP1, ADM, FOXP3, OCRL,
APOL2
